Disease: high grade glioma
Species: Saccharomyces cerevisiae S288C
Database: Alliance of Genome Resources disease annotations
Description: A cell type cancer that has material basis in glial cells and is located in brain or located in spine.
Identifier: DOID:3070
Synonyms: glial cell tumor; glial cell tumors; glioma; gliomas; malignant glioma; malignant gliomas
Parent terms: is a cell type cancer; is a spinal disease; is a brain cancer; is a bone cancer
Child terms with annotated genes: brain glioma (12); diffuse midline glioma, H3 K27-altered (2); malignant astrocytoma (44); oligodendroglioma (2)
Evidence codes: IEA electronic annotation; IMP mutant phenotype; ISS sequence or structural similarity

Associated genes (39):
- RAD3 (TFIIH/NER complex ATP-dependent 5'-3' DNA helicase subunit RAD3): implicated via orthology, IEA based on ERCC2 (Hsa)
- CAK1 (cyclin-dependent protein kinase-activating kinase CAK1): marker via orthology, IEA based on CDK4 (Hsa); IEA based on CDK6 (Hsa) | implicated via orthology, IEA based on CDK6 (Hsa)
- TOR1 (phosphatidylinositol kinase-related protein kinase TOR1): marker via orthology, IEA based on MTOR (Hsa)
- RAS2 (Ras family GTPase RAS2): implicated via orthology, IEA based on Ras85D (Dme)
- RCK2 (serine/threonine protein kinase RCK2): marker via orthology, IEA based on CAMK2A (Hsa)
- IRA1 (GTPase-activating protein IRA1): implicated via orthology, IEA based on NF1 (Hsa)
- ATG7 (Atg7p): implicated via orthology, IEA based on Atg7 (Rno)
- STE6 (ATP-binding cassette a-factor transporter STE6): implicated via orthology, IEA based on Abcb1b (Rno)
- RAD57 (putative DNA-dependent ATPase RAD57): implicated via orthology, IEA based on XRCC3 (Hsa)
- ABF2 (DNA-binding protein ABF2): implicated via orthology, IEA based on Hmgb1 (Rno)
- DNL4 (DNA ligase (ATP) DNL4): implicated via orthology, IEA based on LIG4 (Hsa)
- PNS1 (Pns1p): implicated via orthology, IEA based on SLC44A1 (Hsa)
- SCH9 (serine/threonine protein kinase SCH9): marker via orthology, IEA based on AKT2 (Hsa)
- RAD10 (DNA repair protein RAD10): implicated via orthology, IEA based on ERCC1 (Hsa)
- RAS1 (Ras family GTPase RAS1): implicated via orthology, IEA based on Ras85D (Dme)
- IDP1 (isocitrate dehydrogenase (NADP(+)) IDP1): implicated, IMP PMID:27427385; ISS based on IDH1 (Hsa) PMID:27427385 | implicated via orthology, IEA based on IDH1 (Hsa)
- RAD2 (ssDNA endodeoxyribonuclease RAD2): implicated via orthology, IEA based on ERCC5 (Hsa)
- QNS1 (glutamine-dependent NAD(+) synthetase): implicated via orthology, IEA based on NADSYN1 (Hsa)
- PBS2 (mitogen-activated protein kinase kinase PBS2): implicated via orthology, IEA based on MAP2K1 (Hsa)
- HST2 (histone deacetylase HST2): implicated via orthology, IEA based on Sirt2 (Rno)
- MUP3 (Mup3p): implicated via orthology, IEA based on Slc7a5 (Rno)
- IRA2 (Ras GTPase activating protein IRA2): implicated via orthology, IEA based on NF1 (Hsa)
- TEP1 (putative phosphatidylinositol-3,4,5-trisphosphate 3-phosphatase): implicated via orthology, IEA based on PTEN (Hsa); IEA based on PTEN (Hsa), Pten (Dme)
- JHD2 (histone demethylase): marker via orthology, IEA based on KDM5B (Hsa) | implicated via orthology, IEA based on KDM5B (Hsa)
- HOS2 (histone deacetylase HOS2): marker via orthology, IEA based on HDAC3 (Hsa)
- YAF9 (YEATS domain-containing protein YAF9): marker via orthology, IEA based on Yeats4 (Rno)
- MUP1 (Mup1p): implicated via orthology, IEA based on Slc7a5 (Rno)
- POL2 (DNA polymerase epsilon catalytic subunit): implicated, IMP PMID:29352080; ISS based on POLE (Hsa) PMID:29352080
- PKC1 (protein kinase C): implicated via orthology, IEA based on PRKCA (Hsa), aPKC (Dme)
- IDP2 (isocitrate dehydrogenase (NADP(+)) IDP2): implicated, IMP PMID:27427385; ISS based on IDH1 (Hsa) PMID:27427385 | implicated via orthology, IEA based on IDH1 (Hsa)
- LCB4 (sphinganine kinase LCB4): marker via orthology, IEA based on Sphk1 (Rno)
- LCB5 (sphinganine kinase LCB5): marker via orthology, IEA based on Sphk1 (Rno)
- STE7 (mitogen-activated protein kinase kinase STE7): implicated via orthology, IEA based on MAP2K1 (Hsa)
- IDP3 (isocitrate dehydrogenase (NADP(+)) IDP3): implicated via orthology, IEA based on IDH1 (Hsa)
- KAR2 (Hsp70 family ATPase KAR2): marker via orthology, IEA based on HSPA5 (Hsa)
- TOS3 (serine/threonine protein kinase TOS3): marker via orthology, IEA based on CAMKK2 (Hsa)
- CAC2 (Cac2p): marker via orthology, IEA based on CHAF1B (Hsa)
- TOR2 (phosphatidylinositol kinase-related protein kinase TOR2): marker via orthology, IEA based on MTOR (Hsa)
- IRC5 (putative ATPase): marker via orthology, IEA based on HELLS (Hsa)

Further genes annotated to more specific terms (38):
SRO7, RPL33B, RPL33A, MGT1, RUB1, EFT2, GTT2, GIS1, CTS2, YFH1, FUS3, RPH1, UBP8, MRE11, YNK1, ATG8, IKI3, EFT1, SME1, UTP10, DED1, HHT2, TDH2, FKH1, RPL5,
SRO77, NPP2, HHT1, MHT1, TDH3, TDH1, ARP3, KSS1, VPS30, TUB2, SBA1, NPP1, FMS1
